Relations of Homo sapiens RNA5S11 in curated interaction databases, through Pathway Commons

RNA5S11 interacts with TRIM25 (BioGRID) [PMID 29117863].